Disease: congenital stationary night blindness 1F
Species: Danio rerio
Database: Alliance of Genome Resources disease annotations
Description: A congenital stationary night blindness characterized by autosomal recessive inheritance that has material basis in compound heterozygous mutation in the LRIT3 gene on chromosome 4q25.
Identifier: DOID:0110864
Synonyms: congenital stationary night blindness 1F autosomal recessive; congenital stationary night blindness, type 1F; CSNB1F; LRIT3-RELATED DISORDERS
Parent terms: is a congenital stationary night blindness; is a autosomal recessive disease
Evidence codes: IEA electronic annotation

Associated genes (2):
- lrit3a (info leucine-rich repeat, immunoglobulin-like and transmembrane domains 3a): implicated via orthology, IEA based on LRIT3 (Hsa), Lrit3 (Mmu)
- lrit3b (leucine-rich repeat, immunoglobulin-like and transmembrane domains 3b): implicated via orthology, IEA based on LRIT3 (Hsa), Lrit3 (Mmu)
